PD129927
Homo sapiens, Probes & Drugs

Targets (7):
- HTR3A (5-hydroxytryptamine receptor 3A): biochemical pActivity 6.64
- HTR3B (5-hydroxytryptamine receptor 3B): biochemical pActivity 6.64
- HTR3C (5-hydroxytryptamine receptor 3C): biochemical pActivity 6.64
- HTR3D (5-hydroxytryptamine receptor 3D): biochemical pActivity 6.64
- HTR3E (5-hydroxytryptamine receptor 3E): biochemical pActivity 6.64
- PLAU (plasminogen activator, urokinase): biochemical pActivity 5.19
- PRSS1 (serine protease 1): biochemical pActivity 4.2
